ISOPROTERENOL
Homo sapiens, DGIdb

Targets (29):
- AANAT (aralkylamine N-acetyltransferase): NCI
- ADRA1A (adrenoceptor alpha 1A): PharmGKB
- ADRA1B (adrenoceptor alpha 1B): PharmGKB
- ADRA1D (adrenoceptor alpha 1D): PharmGKB
- ADRA2A (adrenoceptor alpha 2A): PharmGKB
- ADRA2B (adrenoceptor alpha 2B): PharmGKB
- ADRA2C (adrenoceptor alpha 2C): PharmGKB
- ADRB1 (adrenoceptor beta 1): agonist; ChEMBL, GuideToPharmacology, PharmGKB, TEND, TTD, TdgClinicalTrial
- ADRB2 (adrenoceptor beta 2): agonist; ChEMBL, DTC, GuideToPharmacology, NCI, PharmGKB, TEND, TTD, TdgClinicalTrial
- ADRB3 (adrenoceptor beta 3): agonist; ChEMBL, GuideToPharmacology
- CBX1 (chromobox 1): DTC
- CP (ceruloplasmin): NCI
- CSF2 (colony stimulating factor 2): NCI
- CYP19A1 (cytochrome P450 family 19 subfamily A member 1): NCI
- CYP3A4 (cytochrome P450 family 3 subfamily A member 4): DTC
- EHMT2 (euchromatic histone lysine methyltransferase 2): DTC
- GFAP (glial fibrillary acidic protein): NCI
- HIF1A (hypoxia inducible factor 1 subunit alpha): DTC
- HSPA4 (heat shock protein family A (Hsp70) member 4): NCI
- IL12B (interleukin 12B): TTD
- KDM4E (lysine demethylase 4E): DTC
- LIPE (lipase E, hormone sensitive type): NCI
- MAPK10 (mitogen-activated protein kinase 10): NCI
- MTOR (mechanistic target of rapamycin kinase): DTC
- NRG1 (neuregulin 1): NCI
- PIK3CG (phosphatidylinositol-4,5-bisphosphate 3-kinase catalytic subunit gamma): NCI
- SRI (sorcin): NCI
- TSHR (thyroid stimulating hormone receptor): DTC
- VDR (vitamin D receptor): DTC
